# inhibitory extracellular ligand-gated monoatomic ion channel activity

Organism: Rattus norvegicus
Source: Gene Ontology annotations
Aspect: molecular function
Evidence codes: IMP mutant phenotype; TAS traceable author statement

Enables the transmembrane transfer of an ion by a channel that opens when a specific extracellular inhibitory ligand has been bound by the channel complex or one of its constituent parts. Inhibitory ligands, such as GABA or glycine, open chloride-selective channels.

Genes annotated directly (4):
- Gabra6 (gamma-aminobutyric acid type A receptor subunit alpha6): enables, IMP PMID:16554486
- Gabrb2 (gamma-aminobutyric acid type A receptor subunit beta 2): enables, IMP PMID:11877425
- Gabrg2 (gamma-aminobutyric acid type A receptor subunit gamma 2): enables, TAS PMID:1702644
- Gabrr2 (gamma-aminobutyric acid type A receptor subunit rho 2): enables, TAS PMID:11891787

Further genes annotated to more specific terms (5):
- Glra1 (glycine receptor, alpha 1)
- Glra2 (glycine receptor, alpha 2)
- Glra3 (glycine receptor, alpha 3)
- Glra4 (glycine receptor alpha 4)
- Glrb (glycine receptor, beta)

Identifier: GO:0005237
Parent terms: is a extracellular ligand-gated monoatomic ion channel activity
Child terms with annotated genes: extracellularly glycine-gated chloride channel activity (5)
